Organism: Homo sapiens
Source: Harmonizome
curated annotations of genes with biological processes

positive regulation of heat generation: IL1B, PTGER3, PTGS2, SLC27A1, TNF
  Any process that activates or increases the rate or extent of heat generation. (Gene Ontology, GO_0031652)
retrotrapezoid nucleus neuron differentiation: PHOX2B
  The process in which a relatively unspecialized cell acquires specialized features of a neuron whose cell body resides in the retrotrapezoid nucleus. (Gene Ontology, GO_0061452)
sesquiterpenoid catabolic process: AKR1B10, AKR1C3
  The chemical reactions and pathways resulting in the breakdown of sesquiterpenoid compounds, terpenoids with three isoprene units. (Gene Ontology, GO_0016107)
cartilage homeostasis: COMP, SLC39A8
  A tissue homeostatic process involved in the maintenance of an internal equilibrium within cartilage, including control of cellular proliferation and death and control of metabolic function. (Gene Ontology, GO_1990079)
regulation of cytokine activity: GREM2, IL10, NELL1, NOG
  Any process that modulates the rate, frequency or extent of the activity of a molecule that controls the survival, growth, differentiation and effector function of tissues and cells. (Gene Ontology, GO_0060300)
CD80 biosynthetic process: TMEM106A
D-ribose metabolic process: NUDT5, RPIA
  The chemical reactions and pathways involving D-ribose (ribo-pentose). As beta-D-ribofuranose, D-ribose forms the glycose group of all ribonucleosides, ribonucleotides and ribonucleic acids, and also of ribose phosphates, various glycosides, some coenzymes and some forms of vitamin B12. (Gene Ontology, GO_0006014)
hepatic immune response: IL6, IL6R
  An immune response taking place in the liver. (Gene Ontology, GO_0002384)
acylglycerol transport: APOH, CD36, CETP, MTTP
  The directed movement of an acylglycerol into, out of or within a cell, or between cells, by means of some agent such as a transporter or pore. An acylglycerol is any mono-, di- or triester of glycerol with (one or more) fatty acids. (Gene Ontology, GO_0034196)
negative regulation of protein glutathionylation: FXYD1, G6PD
  Any process that decreases the rate, frequency, or extent of protein glutathionylation. Protein glutathionylation is the protein modification process in which a glutathione molecule is added to a protein amino acid through a disulfide linkage. (Gene Ontology, GO_0010734)
negative regulation of striated muscle contraction: GRK2, PIK3CG, ZC3H12A
  Any process that stops, prevents, or reduces the frequency, rate or extent of striated muscle contraction. (Gene Ontology, GO_0045988)
inorganic diphosphate transport: ENPP1, ENPP3
  The directed movement of inorganic diphosphate into, out of or within a cell, or between cells, by means of some agent such as a transporter or pore. (Gene Ontology, GO_0030505)
small ncRNA-mediated heterochromatin formation: ARB2A, ARB2BP, NRDE2, ZNFX1
meiotic sister chromatid cohesion, centromeric: BUB1, BUB1B, MEIKIN
  The cell cycle process in which centromeres of sister chromatids are joined during meiosis. (Gene Ontology, GO_0051754)
CTP biosynthetic process: CTPS1, CTPS2, UCK1, UCK2
  The chemical reactions and pathways resulting in the formation of CTP, cytidine 5'-triphosphate. (Gene Ontology, GO_0006241)
atrioventricular node cell fate commitment: TBX5
  The commitment of cells to atrioventricular (AV) node cell fates and their capacity to differentiate into AV node cells. (Gene Ontology, GO_0060929)
phosphatidylinositol catabolic process: OCRL
  The chemical reactions and pathways resulting in the breakdown of phosphatidylinositol, any glycophospholipid with its sn-glycerol 3-phosphate residue is esterified to the 1-hydroxyl group of 1D-myo-inositol. (Gene Ontology, GO_0031161)
cellular response to indole-3-methanol: BRCA1, CDH1, CTNNA1, CTNNB1, JUP
  Any process that results in a change in state or activity of a cell (in terms of movement, secretion, enzyme production, gene expression, etc.) as a result of an indole-3-methanol stimulus. (Gene Ontology, GO_0071681)
female genitalia morphogenesis: POLR2D
  The process in which the anatomical structures of female genitalia are generated and organized. (Gene Ontology, GO_0048807)
nitric oxide transport: AQP1, EDN1, HBA1, HBB
  The directed movement of nitric oxide, nitrogen monoxide, into, out of or within a cell, or between cells, by means of some agent such as a transporter or pore. (Gene Ontology, GO_0030185)
retinal pigment epithelium development: MFSD2A, PAX2
  The progression of the retinal pigment epithelium over time, from its initial formation to the mature structure. The retinal pigment epithelium is the melanin-containing layer of cells between the retina and the choroid that absorbs scattered and reflected light and removes waste products produced by the photoreceptor cells. (Gene Ontology, GO_0003406)
negative thymic T cell selection: AIRE, GLI3, SHH
  The process of elimination of immature T cells in the thymus which react strongly with self-antigens. (Gene Ontology, GO_0045060)
cell cycle comprising mitosis without cytokinesis: E2F8
  A mitotic cell cycle in which mitosis is completed but cytokinesis does not occur, resulting in a cell containing multiple nuclei each with a chromosomal complement of the original ploidy (usually 2N). (Gene Ontology, GO_0033301)
response to methylamine: GLDC
large intestinal transit: HTR4
regulation of locomotor rhythm: MTOR, ZFHX3
fructose catabolic process: GLYCTK
  The chemical reactions and pathways resulting in the breakdown of fructose, the ketohexose arabino-2-hexulose. (Gene Ontology, GO_0006001)
negative regulation of satellite cell differentiation: AKIRIN1, EPHB1, MSTN, SIX4
  Any process that stops, prevents or reduces the frequency, rate or extent of satellite cell differentiation. (Gene Ontology, GO_1902725)
negative regulation of glycogen catabolic process: INS
  Any process that stops, prevents, or reduces the frequency, rate or extent of the chemical reactions and pathways resulting in the breakdown of glycogen. (Gene Ontology, GO_0045818)
glucosylceramide metabolic process: FA2H, GBA1, GBA2, GBA3, UGCG
  The chemical reactions and pathways involving glucosylceramides, any compound formed by the replacement of the glycosidic hydroxyl group of a cyclic form of glucose by a ceramide group. They are neutral glycolipids containing equimolar amounts of fatty acid, glucose, and sphingosine or a sphingosine derivative. (Gene Ontology, GO_0006678)

Collection: GO Biological Process Annotations 2023
